GO term: nicotinate-nucleotide diphosphorylase (carboxylating) activity
Species: Xenopus laevis
Database: Gene Ontology annotations
Description: Catalysis of the reaction: CO2 + diphosphate + nicotinate D-ribonucleotide = 5-phospho-alpha-D-ribose 1-diphosphate + 2 H+ + quinolinate.
Identifier: GO:0004514
Synonyms: nicotinate-nucleotide pyrophosphorylase (carboxylating) activity
Parent terms: is a pentosyltransferase activity
Aspect: molecular function
Evidence codes: IEA electronic annotation

Genes annotated directly (1):
- qprt.L (quinolinate phosphoribosyltransferase L homeolog): enables, IEA
